poly(ADP-ribose) glycohydrolase activity
Drosophila melanogaster, Gene Ontology annotations

Catalysis of the hydrolysis of poly(ADP-ribose) at glycosidic (1''-2') linkage of ribose-ribose bond to produce free ADP-ribose.

Identifier: GO:0004649
Parent terms: is a hydrolase activity, hydrolyzing O-glycosyl compounds
Aspect: molecular function
Evidence codes: EXP inferred from experiment; IBA biological aspect of ancestor; IDA direct assay; IEA electronic annotation; IMP mutant phenotype

Genes annotated directly (1):
- Parg (Poly(ADP-ribose) glycohydrolase): enables, EXP PMID:22178397; IDA PMID:34949666; IMP PMID:34949666; IDA PMID:37268618; 2 more
